oxygen
Homo sapiens, Harmonizome dataset GeneRIF Biological Term Annotations

Set type: biological term
Association: gene-biological term associations from literature-supported statements describing functions of genes
Measurement: association by literature curation

Genes (578):
ABCA1, ABCB1, ABCC1, ABCC3, ABCG2, ABL1, ACE, ACLY, ACO1, ADAM10, ADAM17, ADAM8, ADAM9, ADAMTS13, ADM, ADRB2, AGER, AGT, AGTR1, AHR, AHSG, AHSP, AIFM1, AKR1B1, AKT1,
ALB, ALDH2, ALOX15, ALOXE3, AMBP, ANGPT2, ANGPTL4, ANPEP, ANXA1, AP2M1, APAF1, APEX1, APOE, APP, AQP2, AR, AREG, ARNT, ARSB, ATF3, ATG4D, ATM, ATP1A1, ATP2A2, ATP4B,
ATP5IF1, BACH1, BAK1, BARD1, BAX, BCHE, BCL2, BCL2L1, BCL2L11, BCL2L2, BCO1, BCR, BDNF, BECN1, BID, BMI1, BMPR2, BNIP3, BNIP3L, BRCA2, BTG2, BUB1B, C1QTNF3, CA9, CALCA,
CAMK2D, CAPN1, CASP1, CASP12, CASP2, CASP3, CASP9, CAT, CAV1, CBFA2T3, CCL17, CCL2, CCL22, CCL8, CCN2, CCN6, CCND1, CD274, CD40, CD44, CDC42, CDH1, CDKN1A, CDKN1B, CDKN2A,
CEBPD, CFTR, CHCHD2, CHCHD4, CHEK2, CHRNA7, CHUK, CKMT1A, CLEC7A, CLIC1, CLU, CMA1, COL1A1, COX4I1, COX4I2, COX5B, CRP, CST3, CTSB, CTSD, CTSS, CX3CL1, CX3CR1, CXCL12, CXCL8,
CXCR3, CXCR4, CYBA, CYBB, CYGB, CYLD, CYP11A1, CYP2C8, CYP2C9, CYP2E1, DAB2, DAOA, DCN, DDAH1, DDIT3, DDOST, DEDD, DHODH, DIO3, DKK3, DLD, DLGAP5, DLK1, DNM1L, DPYSL2,
DRAM1, DSG2, DUOX1, DUOX2, DUSP6, E2F1, EDN1, EGF, EGFR, EGLN1, EGLN2, EGLN3, ENG, ENOX2, EP400, EPAS1, EPO, ERBB2, ERO1A, ESR1, ESRRG, F2, F2RL1, FABP4, FADD,
FCGR2A, FCGR3A, FDX1, FDXR, FHIT, FIBCD1, FIS1, FLT1, FOS, FOXA3, FOXM1, FOXO1, FOXO3, FOXO4, FTH1, FTL, FTMT, FXN, G6PD, GCK, GFER, GGT1, GH1, GLP1R, GLRX,
GLRX3, GLS2, GLUD1, GNL3, GP6, GPX1, GPX3, GRM5, GSTA1, GZMB, H2AX, HAS3, HBA1, HBB, HBE1, HBEGF, HBG2, HBM, HBZ, HDAC10, HDGFL3, HGF, HIF1A, HIF1AN, HMGB1,
HMMR, HMOX1, HMOX2, HOXD13, HRAS, HRH2, HRH4, HSF1, HSP90AA1, HSPA1A, HSPA4, HSPA5, HSPB2, HTRA2, HVCN1, ICAM1, ICAM3, ID3, IDO1, IER3, IFNB1, IFNG, IGF1, IGFBP1, IL10,
IL17A, IL18, IL18R1, IL19, IL1A, IL1B, IL2, IL4, IL4R, IL6, INS, IQGAP1, IREB2, ITGA2, ITGA2B, ITGA4, ITGB1, ITGB2, ITGB3, ITPR3, JAK2, JUN, JUND, KAT5, KCNH1,
KCNH2, KCNJ12, KCNN4, KDM4E, KDR, KEAP1, KL, KLF6, KLRK1, KNG1, KRAS, LCK, LCN2, LDHA, LEP, LGALS7, LOX, LPIN1, LRP5, LTB4R2, LTBP1, MAD1L1, MAOA, MAOB, MAP2K2,
MAP2K4, MAP3K11, MAP3K5, MAPK1, MAPK14, MAPK3, MAPK7, MAPK8, MAPK8IP1, MAPRE1, MAPT, MAVS, MB, MET, MFN1, MFN2, MGLL, MIF, MIR17, MIR205, MIR20A, MIR21, MIR210, MIR27B, MIR378A,
MITF, MMP1, MMP13, MMP2, MMP9, MPO, MPST, MPV17, MS4A8, MSR1, MSRA, MSRB2, MST1R, MT-ATP6, MT-CO1, MT-TL2, MT1X, MT2A, MT3, MTAP, MTFR1, MTOR, MUC1, MUC5AC, MYB,
MYBPC3, MYC, MYH2, NAMPT, NAPRT, NCAM1, NCF1, NCF1B, NCF2, NCF4, NDUFS4, NFAT5, NFATC4, NFE2L2, NFKB1, NGB, NLRP3, NLRX1, NODAL, NOS2, NOS3, NOTCH1, NOX1, NOX3, NOX4,
NOX5, NOXA1, NPPA, NPPB, NPTX1, NR4A1, NRF1, NSFL1C, NTRK2, NTS, NUDT1, NUP98, OGG1, OGT, OLR1, OPRM1, ORAI1, OS9, OXR1, P2RX2, P2RX4, P2RX7, P4HA1, P4HA2, P4HA3,
PALB2, PANX1, PARK7, PARP1, PAX6, PDCD1, PDCD4, PDE4D, PDGFB, PDGFRA, PDIA3, PDK2, PDZK1IP1, PF4, PGF, PGK1, PHB1, PIAS4, PIK3CA, PIK3CG, PIN1, PIP5K1C, PKD2, PLA2G4A, PLCG2,
PLD1, PLD2, PLK3, POLDIP2, PON1, PON3, POR, POU2F1, PPARG, PPARGC1A, PPARGC1B, PPCS, PPIA, PPP5C, PRDX1, PRDX3, PRDX6, PRKAA1, PRKAB1, PRKACA, PRKCA, PRKCB, PRKCD, PRKCQ, PRKCZ,
PRKD1, PRL, PRNP, PROM1, PRRX2, PSEN1, PSEN2, PSMD10, PTEN, PTGDS, PTGFR, PTGS2, PTK2B, PTPN1, PTPN2, RAC1, RAC2, RAC3, RAD51, RALA, RAN, RELA, RGN, RHOA, RIPK1,
ROMO1, RORA, RRM1, RUNX1, RUNX1T1, S100A8, S100A9, S100B, SBDS, SCN5A, SDHA, SDHB, SDHC, SDHD, SECISBP2, SELENOP, SELP, SERPINB5, SERPINE1, SERPINF1, SESN2, SESN3, SFTPA1, SFTPD, SH3PXD2B,
SHC1, SIGLEC8, SIRT1, SIRT3, SLC22A12, SLC25A27, SLC25A4, SLC2A1, SLC4A1, SLC5A2, SLC6A2, SMOX, SMPD1, SNCA, SOD1, SOD2, SOD3, SRC, STAT5A, STAT5B, STIM1, STING1, STK17A, SUMO1, SUMO2,
SUMO3, SYK, TBXA2R, TERT, TF, TGFB1, TGFB1I1, TGFB3, TGM2, TH, TIGAR, TIMM8A, TIMP3, TLR4, TLR9, TMBIM6, TNF, TNFRSF10B, TNFSF10, TNFSF11, TNFSF13B, TNPO1, TP53, TP73, TPH1,
TRAP1, TRPC6, TRPV4, TTC19, TTR, TWNK, TXN, TXN2, TXNIP, TXNRD1, UBE2I, UBIAD1, UCN, UCP2, UCP3, UQCRB, USF1, USP10, USP28, VAV1, VCAM1, VEGFA, VHL, VNN2, VWF,
XDH, XIAP, ZNF143
